Organism: Homo sapiens
Source: DisGeNET, all sources
Class: Disease or Syndrome

Score below 0.1, mostly text-mined (13):
HIF1A, CA9, KHK, NPPB, PGF, VEGFA, SELENBP1, SIRT1, SF3B1, PINK1, FSD1, FSD1L, MIR21

Disease: Myocardial hypoxia
UMLS: C0920715
